Organism: Homo sapiens
Source: Harmonizome dataset DisGeNET Gene-Disease Associations
Set type: disease
Association: gene-disease associations curated from genetic association studies
Measurement: genetic association by data aggregation from genome-wide association and other genetic association studies

Genes (29):
- MYC (MYC proto-oncogene, bHLH transcription factor)
- IL10 (interleukin 10)
- KMT2D (lysine methyltransferase 2D)
- KLRB1 (killer cell lectin like receptor B1)
- ABCB4 (ATP binding cassette subfamily B member 4)
- GNLY (granulysin)
- STAT5B (signal transducer and activator of transcription 5B)
- B3GAT1 (beta-1,3-glucuronyltransferase 1)
- IFNG (interferon gamma)
- GZMB (granzyme B)
- TBC1D9 (TBC1 domain family member 9)
- HACE1 (HECT domain and ankyrin repeat containing E3 ubiquitin protein ligase 1)
- NCAM1 (neural cell adhesion molecule 1)
- CDKN2A (cyclin dependent kinase inhibitor 2A)
- FCGR3B (Fc gamma receptor IIIb)
- GLIS2 (GLIS family zinc finger 2)
- SOAT1 (sterol O-acyltransferase 1)
- IL15 (interleukin 15)
- STAT3 (signal transducer and activator of transcription 3)
- CCDC22 (CCC complex scaffolding subunit CCDC22)
- UGCG (UDP-glucose ceramide glucosyltransferase)
- CDK9 (cyclin dependent kinase 9)
- IL2 (interleukin 2)
- TP53 (tumor protein p53)
- FCGR3A (Fc gamma receptor IIIa)
- ASRGL1 (asparaginase and isoaspartyl peptidase 1)
- ABCB1 (ATP binding cassette subfamily B member 1)
- MSX1 (msh homeobox 1)
- CCR5 (C-C motif chemokine receptor 5)

Set: Aggressive Natural Killer-Cell Leukemia
Link: https://www.disgenet.org/browser/0/1/0/C1292777
